# aminophospholipid transport (GO:0015917)

Organism: Mus musculus
Source: miEAA, GO Annotations indirect mature

microRNAs (14):
mmu-miR-467g, mmu-miR-297b-3p, mmu-miR-466d-3p, mmu-miR-466e-3p, mmu-miR-466n-3p, mmu-miR-345-3p, mmu-miR-425-5p, mmu-miR-669f-3p, mmu-miR-669m-3p, mmu-miR-323-3p, mmu-miR-26a-5p, mmu-miR-411-5p, mmu-miR-466a-3p, mmu-miR-19b-3p
